# ganglioside biosynthetic process (GO:0001574)

Organism: Mus musculus
Source: miEAA, GO Annotations indirect mature

microRNAs (39):
- mmu-miR-449a-5p
- mmu-miR-467f
- mmu-miR-669c-3p
- mmu-miR-1b-5p
- mmu-miR-872-5p
- mmu-miR-466i-3p
- mmu-miR-362-3p
- mmu-miR-7b-5p
- mmu-miR-329-3p
- mmu-miR-24-3p
- mmu-miR-26a-5p
- mmu-miR-455-3p
- mmu-miR-20b-5p
- mmu-miR-149-5p
- mmu-miR-466f-3p
- mmu-miR-34a-5p
- mmu-miR-343
- mmu-miR-30e-5p
- mmu-miR-741-3p
- mmu-miR-181a-5p
- mmu-miR-34c-5p
- mmu-miR-19b-3p
- mmu-miR-301b-3p
- mmu-miR-449b
- mmu-miR-106b-5p
- mmu-miR-20a-5p
- mmu-miR-449c-5p
- mmu-miR-374b-5p
- mmu-miR-3062-5p
- mmu-miR-9-5p
- mmu-miR-671-5p
- mmu-miR-1894-5p
- mmu-miR-106a-5p
- mmu-miR-5107-5p
- mmu-miR-466q
- mmu-miR-17-5p
- mmu-miR-34b-5p
- mmu-miR-3473c
- mmu-miR-93-5p
